TRAV20 (Homo sapiens): relations recorded in curated interaction databases

TRAV20 interacts with AASS (BioGRID) [PMID 33961781]; ARSA (BioGRID) [PMID 33961781]; BCKDHB (BioGRID) [PMID 33961781]; BMP7 (BioGRID) [PMID 33961781]; CES3 (BioGRID) [PMID 33961781]; CHPF (BioGRID) [PMID 33961781]; DHFR2 (BioGRID) [PMID 33961781]; DHPS (BioGRID) [PMID 33961781]; EDEM3 (BioGRID) [PMID 33961781]; ERLEC1 (BioGRID) [PMID 33961781]; FAM118B (BioGRID) [PMID 33961781]; FAM20B (BioGRID) [PMID 33961781]; GALNS (BioGRID) [PMID 33961781]; GALNT13 (BioGRID) [PMID 33961781]; GALNT18 (BioGRID) [PMID 33961781]; GATB (BioGRID) [PMID 33961781]; HLA-B (BioGRID) [PMID 33961781]; HSPA5 (BioGRID) [PMID 33961781]; INTS2 (BioGRID) [PMID 33961781]; ITGA7 (BioGRID) [PMID 33961781]; ITGA8 (BioGRID) [PMID 33961781]; ITGAV (BioGRID) [PMID 33961781]; ITGB5 (BioGRID) [PMID 33961781]; LMF1 (BioGRID) [PMID 33961781]; LMLN (BioGRID) [PMID 33961781].
TRAV20 interacts with LOXL2 (BioGRID) [PMID 33961781]; MAN1A1 (BioGRID) [PMID 33961781]; MAN2A2 (BioGRID) [PMID 33961781]; MAP2K7 (BioGRID) [PMID 33961781]; MGAT5 (BioGRID) [PMID 33961781]; MTPAP (BioGRID) [PMID 33961781]; OAF (BioGRID) [PMID 33961781]; PAM (BioGRID) [PMID 33961781]; POGLUT1 (BioGRID) [PMID 33961781]; POGLUT2 (BioGRID) [PMID 33961781]; POMK (BioGRID) [PMID 33961781]; PON2 (BioGRID) [PMID 33961781]; RSAD1 (BioGRID) [PMID 33961781]; RUFY1 (BioGRID) [PMID 33961781]; SEL1L (BioGRID) [PMID 33961781]; TOR1AIP2 (BioGRID) [PMID 33961781]; TUBA1A (BioGRID) [PMID 33961781]; TUBA1C (BioGRID) [PMID 33961781]; TUBA4A (BioGRID) [PMID 33961781]; TUBB8 (BioGRID) [PMID 33961781]; UCKL1 (BioGRID) [PMID 33961781]; UGGT2 (BioGRID) [PMID 33961781].